male
Caenorhabditis elegans, WormBase anatomy annotations

Gonochoristic organism that can produce male gametes.

Identifier: WBbt:0007850
Parent terms: is a organism
Child terms with annotated genes: male-specific (1674)
Further genes annotated only to more specific terms: 1396

Genes expressed here (153):
- del-1: WBPaper00051453
- srj-49: WBPaper00066807
- cat-1: WBPaper00003348 | enriched, WBPaper00050231
- plp-1: WBPaper00060526
- dmd-3: WBPaper00066894 | enriched, WBPaper00050231
- unc-54 (Myosin-4): WBPaper00005281 | partial, WBPaper00005281
- aqp-8: WBPaper00041981
- lep-5: WBPaper00056551
- spp-14: WBPaper00000873
- frpr-16 (G-protein coupled receptors family 1 profile domain-containing protein): WBPaper00061871
- gskl-1: WBPaper00064117 | enriched, WBPaper00050231 | partial, WBPaper00064117
- flp-18 (SVPGVLRF-amide 3): WBPaper00060815 | partial, WBPaper00051453
- alg-3: WBPaper00065028 | enriched, WBPaper00050231
- flp-3: WBPaper00061871
- avr-15 (Ig-like domain-containing protein;Neurotransmitter-gated ion-channel transmembrane domain-containing protein): partial, WBPaper00051453
- unc-17: WBPaper00005027; WBPaper00055982
- met-2: WBPaper00056269
- plg-1: enriched, WBPaper00050231 | partial, WBPaper00032027
- cdc-25.2: WBPaper00050501
- his-74: WBPaper00054191
- glp-1: WBPaper00059834
- lin-29: WBPaper00003403; WBPaper00055982 | partial, WBPaper00003403; WBPaper00055982
- rab-28 (Ras-related protein Rab-28): WBPaper00059362 | partial, WBPaper00059362
- F49C5.12: WBPaper00055648 | enriched, WBPaper00050231
- egl-2: WBPaper00059520
- sra-1: WBPaper00002314
- his-70: WBPaper00054191 | enriched, WBPaper00050231
- nlp-14: WBPaper00042229
- chpf-2: WBPaper00048801
- hrde-2 (Protein hrde-2): WBPaper00059606
- unc-119: WBPaper00002306
- acn-1: WBPaper00006295 | partial, WBPaper00006295
- egl-1: WBPaper00003631
- gld-3: WBPaper00005566
- srj-54: WBPaper00055982
- fkh-6: WBPaper00055988
- clec-199: WBPaper00050231
- odr-10: WBPaper00046145; WBPaper00060018 | uncertain, WBPaper00046145
- tni-1: WBPaper00006358
- myo-3: WBPaper00001014 | partial, WBPaper00001014 | uncertain, WBPaper00001014
- srb-16: WBPaper00051449
- srp-2: WBPaper00006476 | partial, WBPaper00006476
- trf-1 (TNF Receptor Associated Factor (TRAF) homolog): WBPaper00055648 | enriched, WBPaper00050231
- puf-8: WBPaper00005710
- nyn-3: enriched, WBPaper00050231 | partial, WBPaper00064344
- his-72: WBPaper00054191
- dbl-1: WBPaper00003454 | partial, WBPaper00003454
- nhr-7: WBPaper00041419
- spe-12: WBPaper00003531 | enriched, WBPaper00050231
- mec-12: WBPaper00064660
- lgc-35: WBPaper00046442
- ida-1: WBPaper00004433; WBPaper00013484 | partial, WBPaper00004433
- scc-1: WBPaper00005937
- ceh-13 (Homeobox protein ceh-13): WBPaper00005911
- octr-1: WBPaper00056593
- egl-5 (Homeobox protein egl-5): WBPaper00003426 | enriched, WBPaper00050231 | partial, WBPaper00003426
- shn-1: WBPaper00006456
- csr-1: WBPaper00044616; WBPaper00065028
- kqt-2: WBPaper00056217
- unc-6: WBPaper00053702
- ubc-9: WBPaper00045390
- swm-1: WBPaper00055797 | partial, WBPaper00055797 | uncertain, WBPaper00055797
- kgb-1: WBPaper00046151
- daf-16: WBPaper00053763
- cct-1 (T-complex protein 1 subunit alpha): WBPaper00002985
- gei-8 (Nuclear receptor corepressor 1): WBPaper00042128
- goa-1: WBPaper00059182
- cat-2: WBPaper00045365
- pck-1: WBPaper00059520 | partial, WBPaper00059520
- chpf-1: WBPaper00048801
- unc-31: WBPaper00064629
- ceh-7 (Homeobox protein ceh-7): WBPaper00003393
- sra-6: WBPaper00002314
- gpa-7: partial, WBPaper00003465
- let-711: WBPaper00043886
- mapk-15: WBPaper00051560
- gsa-1 (Guanine nucleotide-binding protein G(s) subunit alpha): uncertain, WBPaper00002864
- unc-103: WBPaper00005799 | partial, WBPaper00005799
- cdh-3: WBPaper00002636
- nhr-23: WBPaper00060545
- sid-2: WBPaper00062669
- ttll-11: WBPaper00053343
- cylc-2: WBPaper00060373 | enriched, WBPaper00050231
- ces-2: WBPaper00066807
- clec-64: WBPaper00050231 | enriched, WBPaper00050231
- ser-3: WBPaper00056593
- dmd-10: WBPaper00049547
- col-19 (Cuticle collagen 19): WBPaper00005747
- lnkn-1: WBPaper00046064
- tph-1: WBPaper00055112; WBPaper00060815 | enriched, WBPaper00050231
- gskl-2 (Protein kinase domain-containing protein): WBPaper00064117 | enriched, WBPaper00050231 | partial, WBPaper00064117
- nmr-1: WBPaper00064660
- apl-1: WBPaper00000873
- fem-1: WBPaper00002504
- srg-14: partial, WBPaper00053510
- spe-26: WBPaper00002181 | enriched, WBPaper00050231
- unc-71: WBPaper00002626 | partial, WBPaper00002626
- cpr-1: WBPaper00003671
- F25H8.16: WBPaper00053777
- dmd-5: WBPaper00049547
- lov-1: WBPaper00005642 | enriched, WBPaper00050231
- fem-3: WBPaper00026926
- fkh-8: partial, WBPaper00065747
- vglu-2: WBPaper00058928
- spe-39: partial, WBPaper00006130
- vbh-1: WBPaper00031012
- glb-26: WBPaper00041849
- ddo-3: WBPaper00055548
- spe-18: WBPaper00061034 | enriched, WBPaper00050231
- daz-1: WBPaper00004290
- rcan-1: WBPaper00050471
- nlp-10: partial, WBPaper00004975
- tmc-1: WBPaper00064660
- sma-3: WBPaper00038232
- gld-1: WBPaper00002610
- cgh-1: WBPaper00004905
- ins-39: WBPaper00066807
- egl-46: WBPaper00006247
- tra-1: WBPaper00060018
- ser-6 (G-protein coupled receptors family 1 profile domain-containing protein): WBPaper00056593
- trx-1: WBPaper00056530
- spe-44 (Transcription regulator spe-44): WBPaper00041071
- bnc-1: WBPaper00051453
- ccr-4: WBPaper00043886
- mab-3: WBPaper00004324; WBPaper00055982 | enriched, WBPaper00050231 | uncertain, WBPaper00004324
- elt-2: WBPaper00003129
- npr-28: WBPaper00053333
- ifa-4: WBPaper00054672
- alg-4: WBPaper00065028 | enriched, WBPaper00050231
- nlp-5: uncertain, WBPaper00004975
- try-5: WBPaper00040451 | enriched, WBPaper00050231 | partial, WBPaper00040451
- hsp-90: WBPaper00006057 | partial, WBPaper00006057
- smrc-1: WBPaper00056269
- ceh-63: WBPaper00040555 | partial, WBPaper00040555
- wago-10: WBPaper00065028 | enriched, WBPaper00050231
- srd-1: WBPaper00056274 | uncertain, WBPaper00002314
- mig-13: partial, WBPaper00051453
- cdc-25.4: WBPaper00050301 | enriched, WBPaper00050231
- set-17: WBPaper00054298
- bec-1: WBPaper00031028
- unc-15 (Paramyosin): WBPaper00001014 | partial, WBPaper00001014 | uncertain, WBPaper00001014
- nlp-17 (Neuropeptide-Like Protein): WBPaper00065568
- pck-2: WBPaper00059520
- tni-3 (Troponin I 3): WBPaper00006358 | enriched, WBPaper00050231 | partial, WBPaper00006358
- fer-1: enriched, WBPaper00050231 | partial, WBPaper00002791
- bas-1: WBPaper00045365; WBPaper00060815
- comp-1: WBPaper00046562 | enriched, WBPaper00050231
- fox-1: WBPaper00003390
- spe-4: WBPaper00003351 | enriched, WBPaper00050231
- spe-27: WBPaper00002446 | enriched, WBPaper00050231
- daf-7: WBPaper00050682
- mom-2: WBPaper00045644
- srj-38: partial, WBPaper00053510

Genes expressed here: WBPaper00065028 (15):
- ergo-1 (Piwi domain-containing protein;Piwi-like protein ergo-1)
- alg-1 (Protein argonaute-1)
- wago-4 (Argonaute protein wago-4)
- vsra-1 (Piwi domain-containing protein)
- nrde-3 (Nuclear RNAi defective-3 protein)
- rde-1 (Piwi domain-containing protein)
- wago-1 (Argonaute protein wago-1)
- sago-1 (Piwi-like protein)
- alg-2 (Protein argonaute-1)
- hrde-1 (Argonaute protein hrde-1)
- ppw-1 (Piwi domain-containing protein)
- sago-2 (Piwi domain-containing protein)
- ppw-2 (Piwi domain-containing protein)
- prg-1 (Piwi-like protein 1)
- alg-5 (Protein argonaute-2)

Genes expressed here: WBPaper00005754 (6):
- far-1 (Fatty-acid and retinol-binding protein 1)
- far-2 (Fatty-acid and retinol-binding protein 2)
- far-3 (Fatty-acid and retinol-binding protein 1)
- far-5 (Fatty-acid and retinol-binding protein 1)
- far-6 (Fatty-acid and retinol-binding protein 1)
- far-7 (Fatty Acid/Retinol binding protein)

Genes expressed here: WBPaper00056274 (8):
- srab-13 (Serpentine Receptor, class AB (Class A-like))
- srt-12 (G protein-coupled receptor;Serpentine Receptor, class T)
- srt-7 (Serpentine Receptor, class T)
- srx-76 (7TM GPCR serpentine receptor class x (Srx) domain-containing protein)
- str-116 (Serpentine receptor class r-10)
- str-164 (Serpentine receptor class r-10)
- str-260 (Serpentine receptor class r-10;Seven TM Receptor)
- str-44 (Seven TM Receptor)

Genes expressed here: WBPaper00060815 (9):
- klp-6 (Kinesin-like protein)
- mbr-1 (Mblk-1-related factor 1)
- flp-26 (GGAGEPLAFSPDMLSLRF-amide)
- pdfr-1 (Calcitonin receptor-like protein 1)
- odr-2 (Homolog of Odr-2 (Two);Protein quiver;Protein sleepless)
- flp-6 (QQDSEVEREMM)
- dat-1 (Sodium-dependent dopamine transporter)
- dop-6 (G-protein coupled receptors family 1 profile domain-containing protein)
- gpa-18 (G Protein, Alpha subunit)

Genes expressed here: enriched, WBPaper00050231 (1710):
abhd-11.1, abt-1, abt-3, abt-5, AC3.12, AC7.3, acbp-4, acc-3, acdh-4, acdh-5, acdh-8, acl-13, acp-3, acp-4, acs-10, acs-15, acs-18, acs-23, acs-6, AH6.3, amx-3, ant-1.3, ant-1.4, aqp-3, aqp-6,
arrd-12, B0025.5, B0034.4, B0205.10, B0207.1, B0207.11, B0207.5, B0207.7, B0207.9, B0218.5, B0218.7, B0222.10, B0228.8, B0244.9, B0252.5, B0261.6, B0273.1, B0280.11, B0280.17, B0285.11, B0310.3, B0334.10, B0361.11, B0379.2, B0379.7,
B0393.4, B0432.11, B0454.26, B0457.3, B0457.4, B0496.2, B0496.6, B0511.11, B0524.2, B0524.5, basl-1, basl-2, BE10.1, BE10.5, best-10, best-11, best-12, best-25, best-26, best-6, bgnt-1.4, bgnt-1.5, bgnt-1.6, btb-2, bug-1,
C01B10.44, C01G10.1, C01G10.14, C01G12.13, C01G12.3, C01G5.3, C01G5.4, C02B10.6, C02F5.10, C02F5.5, C02G6.2, C03B8.3, C03C10.2, C03C11.1, C04E6.4, C04E6.5, C04F12.12, C04F12.16, C04F12.6, C04F12.7, C04G2.3, C04G2.5, C05B5.11, C05B5.12, C05B5.2,
C05C10.8, C05C12.1, C05C12.5, C06A1.3, C06A12.8, C06A6.7, C06A8.6, C06C3.3, C06C6.6, C06C6.7, C06E1.7, C06E2.9, C06G4.4, C07A9.12, C07A9.13, C07E3.4, C07G1.6, C07G3.10, C08F11.10, C08F11.14, C08G5.1, C08G5.3, C09B9.2, C09B9.7, C09B9.85,
C09D4.3, C09D4.9, C09F9.1, C09G12.5, C09G5.7, C09H10.9, C09H5.7, C10C5.5, C10C6.3, C10G11.1, C10G11.10, C10G11.8, C10H11.7, C14A4.13, C14A4.8, C14A6.13, C14A6.6, C14C10.1, C14C11.1, C14E2.4, C14F11.7, C15C6.2, C15F1.5, C15H11.1, C15H11.13,
C15H7.2, C15H7.3, C15H7.4, C16A11.7, C16C10.13, C16C10.9, C16C8.10, C16C8.17, C16C8.18, C16C8.19, C16C8.22, C16C8.7, C16C8.8, C16C8.9, C16D2.1, C16D9.5, C17C3.11, C17C3.9, C17D12.5, C17E4.1, C17F3.1, C17F3.3, C17G10.3, C17H12.12, C17H12.3,
C17H12.5, C18A3.7, C18E3.1, C18E9.8, C18F10.2, C18G1.9, C18H2.3, C18H2.4, C18H2.5, C18H7.4, C18H7.7, C23F12.3, C23G10.1, C24A11.1, C24D10.2, C24H12.6, C25A6.1, C25A8.2, C25A8.5, C25D7.16, C25D7.2, C25F9.8, C25G4.7, C25G4.8, C25H3.16,
C26B2.2, C26C6.6, C26E1.1, C26E6.1, C27B7.6, C27D6.11, C27D6.3, C27D8.1, C27D8.2, C27F2.6, C28A5.6, C28C12.1, C28C12.11, C28D4.4, C28D4.5, C28D4.7, C28D4.8, C28F5.4, C28H8.7, C29E4.14, C29F9.5, C30A5.4, C30G7.3, C31H1.1, C31H1.5,
C31H5.7, C32D5.4, C32E12.1, C32E8.1, C32E8.4, C33A12.4, C33C12.4, C33C12.7, C33F10.1, C33F10.11, C33F10.12, C33F10.8, C33G3.5, C34B2.3, C34B2.4, C34D4.2, C34D4.3, C34F11.1, C34F11.2, C34F11.5, C34G6.3, C35A11.3, C35A5.4, C35B1.3, C35D10.3,
C35E7.10, C35E7.7, C35E7.9, C36F7.5, C36H8.1, C38C10.3, C38C3.3, C38C3.8, C38C6.5, C38D4.7, C41D11.10, C41G7.15, C42C1.9, C43E11.5, C43G2.3, C44B9.2, C44C10.15, C45G9.10, C45G9.11, C45G9.15, C45G9.4, C45G9.9, C46A5.1, C46E10.1, C46H11.6,
C47A4.3, C47A4.4, C47A4.5, C47E12.10, C47E12.11, C47E12.12, C47E8.1, C47E8.10, C47E8.11, C48B4.12, C48B6.4, C48D1.7, C48D1.9, C49C3.11, C49C8.1, C49C8.6, C50C3.19, C50E10.1, C50E10.2, C50F2.5, C50F4.10, C50F7.3, C50F7.5, C50H2.7, C52E4.12,
C52E4.7, C53B4.2, C53D6.10, C53D6.5, C54D10.4, C54E10.11, C54G4.2, C54G4.3, C55A6.3, C55A6.4, C55B7.10, C55C3.3, C55C3.4, C55C3.6, C55C3.7, C55C3.8, C56C10.6, C56G2.5, cah-6, catp-4, cbs-2, cdh-5, cdkl-1, ceh-48, cepr-104.3,
cest-2.3, che-2, chil-14, cil-7, clc-10, clc-18, clc-4, clec-106, clec-107, clec-108, clec-117, clec-119, clec-123, clec-124, clec-125, clec-129, clec-130, clec-133, clec-136, clec-137, clec-138, clec-141, clec-142, clec-151, clec-152,
clec-153, clec-154, clec-155, clec-158, clec-161, clec-164, clec-175, clec-179, clec-181, clec-183, clec-193, clec-197, clec-207, clec-208, clec-216, clec-217, clec-219, clec-232, clec-236, clec-262, clec-73, clec-79, clec-92, clec-95, clec-96,
clec-99, clp-3, clp-6, clpr-2, cnnm-5, cpb-2, csp-2, cwp-1, cwp-2, cwp-3, cwp-5, cyc-2.2, cylc-1, cyn-2, cysl-4, D1022.2, D1022.9, D1065.3, D1081.10, D1081.11, D1081.12, D1081.3, D1081.4, D1081.5, D1086.17,
D2024.1, D2045.5, D2062.1, D2062.4, D2062.5, D2096.10, D2096.5, daf-37, dct-9, decr-1.2, decr-1.3, del-8, dgn-3, dhhc-12, dhhc-13, dhs-7, dlc-6, dyf-1, dyf-18, dylt-3, E02H9.1, E03A3.1, E03H12.5, E03H12.7, elo-7,
elo-8, ent-3, erp-44.3, exp-1, F01D4.3, F01D5.8, F01G10.5, F02C9.1, F02D10.3, F02E9.3, F02H6.6, F07C3.3, F07D3.3, F07E5.8, F07F6.1, F07G6.2, F07G6.8, F08A8.8, F08F8.6, F09C12.8, F09C6.10, F09E10.7, F10C1.3, F10D11.4, F10D11.5,
F10E9.2, F10G2.2, F10G7.12, F10G7.6, F10G8.1, F10G8.2, F11A3.4, F11C7.6, F11G11.14, F11G11.4, F12A10.2, F13A2.2, F13A2.5, F13A7.1, F13A7.7, F13B12.7, F13E9.19, F13E9.5, F13E9.9, F13H8.12, F13H8.8, F14D2.7, F14D7.1, F14D7.18, F14F7.4,
F14F7.5, F14H8.8, F15D3.4, F15H10.7, F15H9.1, F15H9.7, F16C3.4, F16G10.10, F16G10.2, F16G10.5, F16G10.6, F17C8.7, F17E9.15, F17E9.16, F17E9.3, F17E9.5, F18A1.1, F18C12.4, F18E9.7, F18G5.5, F19B6.3, F19H6.5, F19H6.6, F20D6.1, F20D6.6,
F20H11.4, F21A3.4, F21C3.7, F21D9.2, F21F3.2, F21H7.2, F21H7.5, F22B3.8, F22B5.4, F22B5.5, F22D3.4, F23B12.1, F23B2.7, F23C8.1, F23C8.7, F23C8.8, F25B3.4, F25F2.1, F25H5.2, F25H5.7, F26A1.3, F26A1.4, F26A3.5, F26B1.1, F26B1.5,
F26B1.8, F26C11.3, F26C11.4, F26D10.13, F26D2.10, F26D2.16, F26E4.5, F26F12.2, F26F4.2, F26H11.4, F27C1.3, F27E5.3, F28A10.1, F28A10.2, F28A10.4, F28A10.7, F28B1.2, F28B1.3, F28B1.9, F28C6.10, F28E10.4, F28E10.5, F28H1.5, F29B9.7, F29D10.1,
F30A10.11, F30A10.12, F31D5.2, F31E8.5, F32B4.2, F32B5.1, F32B6.4, F32H2.7, F33D11.1, F33D11.2, F33D11.6, F33D11.7, F33E2.6, F33E2.7, F34D10.8, F34D10.9, F35C11.2, F35C11.3, F35C5.3, F35E2.10, F35E2.11, F35E2.3, F35E2.5, F35E2.7, F35H8.1,
F35H8.4, F36A2.10, F36A2.11, F36A2.12, F36A2.14, F36A4.1, F36A4.2, F36A4.3, F36A4.4, F36D1.6, F36D3.16, F36D3.4, F36D3.5, F36D3.8, F36D4.1, F36F12.7, F36G9.13, F36H1.3, F36H12.10, F36H12.14, F36H12.17, F36H12.3, F36H12.4, F36H12.5, F36H12.9,
F37A4.4, F37A4.5, F37A8.1, F37A8.2, F37C12.18, F37C4.8, F38A5.8, F38E1.10, F38E1.3, F38E11.8, F38H4.4, F38H4.6, F40E12.2, F40E3.5, F40F12.3, F40F12.8, F40F8.12, F40G12.10, F40G9.14, F40G9.15, F40G9.7, F40H6.2, F41E6.1, F41F3.1, F41G3.5,
F41H10.2, F41H10.5, F42A6.2, F42A9.3, F42A9.7, F42D1.4, F42G2.7, F42G4.2, F42G4.6, F42G8.8, F43C11.1, F43C11.12, F43C11.2, F43G9.8, F44B9.9, F44D12.16, F44D12.6, F44D12.8, F44E7.3, F44F1.1, F44F4.10, F44G3.7, F44G4.5, F45C12.9, F45D11.1,
F45E4.6, F46A8.5, F46A8.6, F46A8.8, F46A9.1, F46A9.2, F46B6.13, F46C5.7, F46E10.18, F46F5.1, F46F5.11, F46F5.14, F46F5.2, F46F5.4, F47B3.1, F47B3.2, F47B3.4, F47B3.7, F47C12.11, F47C12.12, F47C12.6, F47C12.7, F47C12.8, F47D12.7, F47G6.3,
F49B2.4, F49C12.15, F49C5.10, F49D11.7, F49E11.7, F49F1.12, F49F1.3, F49F1.9, F52F12.9, F52H3.6, F53B2.5, F53B6.4, F53B6.7, F53C3.1, F53F4.18, F53G12.8, F54B3.2, F54C1.8, F54C8.1, F54C9.14, F54D1.1, F54D12.9, F54F12.1, F54H12.7, F54H12.8,
F54H5.2, F54H5.5, F55A11.11, F55B11.7, F55C5.2, F55D12.6, F55F8.7, F55G11.10, F55G7.5, F56A11.6, F56B3.6, F56C3.8, F56D2.8, F56D5.2, F56D6.13, F56D6.14, F56F4.3, F56F4.4, F56G4.7, F56H1.10, F56H1.3, F57A8.6, F57B9.8, F57F4.1, F57H12.5,
F58A4.1, F58A4.12, F58A6.5, F58A6.9, F58D2.2, F58D5.6, F58D5.7, F58D5.8, F58E6.5, F58F12.2, F58F12.3, F58F9.6, F58F9.8, F58F9.9, F58G1.3, F58G1.9, F58H1.6, F59A1.15, F59A1.16, F59A1.18, F59A1.6, F59A3.13, F59A3.8, F59A6.2, F59A6.3,
F59A6.4, F59B2.12, F59B2.15, F59B8.1, F59C6.3, F59E12.3, F59F3.6, fbxa-125, fbxa-155, fbxa-196, fbxa-201, fbxa-202, fbxa-218, fbxa-223, fbxc-20, fbxc-48, fbxc-49, fcmt-1, fip-7, fipr-16, fipr-17, fipr-18, fipr-27, fipr-28, fis-1,
flp-23, fog-3, frk-1, frpr-10, fut-5, gad-2, gcp-2.2, gipc-1, gipc-2, glb-25, glc-4, glct-6, gldi-10, gln-2, gln-4, glna-3, gmd-2, gmeb-3, gsp-3, gsp-4, gst-35, gtnt-29, H04J21.1, H04M03.11, H05L14.1,
H06I04.5, H08M01.1, H09F14.1, H12D21.5, H12I13.1, H12I13.6, H20J04.1, H27M09.5, H32C10.1, H34I24.1, H38K22.6, hasp-2, hdl-1, hdl-2, hecw-1, hpo-2, hpo-33, hsd-2, htas-1, icmt-1, ift-74, ins-31, ins-37, ipla-4, ipla-5,
irld-1, irld-14, irld-18, irld-3, irld-4, irld-57, irld-7, irld-8, jmjd-1.1, K01H12.4, K02F6.3, K03B4.6, K03B8.11, K03B8.14, K03D3.5, K03H1.12, K04C2.8, K04F1.1, K04F1.8, K04G2.4, K04H4.5, K04H8.3, K05F1.1, K05F1.9, K06A1.2,
K06A5.2, K06A5.3, K06B4.15, K06H7.8, K07A1.4, K07A1.5, K07A12.5, K07A3.3, K07E12.2, K07E8.1, K07F5.6, K07F5.8, K07H8.5, K08A2.2, K08C9.1, K08C9.2, K08C9.6, K08E4.7, K08F4.5, K09B11.5, K09C6.2, K09C6.7, K09C6.8, K09C8.2, K09D9.11,
K09E4.1, K09F6.3, K09F6.4, K09G1.2, K09H9.9, K10C9.7, K10D11.4, K10D2.8, K10H10.7, K11C4.1, K11D12.6, K11H3.2, K12C11.5, K12D12.4, K12H6.4, K12H6.5, K12H6.8, K12H6.9, kcc-3, kel-10, kin-14, kin-21, kin-24, kin-26, kin-31,
kin-5, klp-17, kmo-2, lido-18, linc-66, linc-89, lst-5, M02B1.4, M02D8.7, M02G9.4, M04D8.5, M04G7.2, M05B5.1, M05B5.3, M05B5.7, M05D6.3, M117.4, M176.10, M176.9, M28.4, M28.9, M7.7, M70.1, M70.3, M88.3,
mab-23, marc-1, marc-2, math-48, mboa-4, mboa-5, mctp-1, mdss-1, melo-3, mgl-1, mks-3, moa-1, mps-3, mpst-4, mpz-3, mpz-4, mpz-5, mpz-6, msd-2, msd-4, msp-113, msp-142, msp-152, msp-19, msp-3,
msp-31, msp-33, msp-36, msp-40, msp-42, msp-45, msp-49, msp-50, msp-53, msp-55, msp-57, msp-64, msp-71, msp-74, msp-76, msp-77, msrp-1, msrp-2, msrp-4, msrp-5, msrp-6, mstr-2, nas-17, nas-19, nas-24,
nas-40, ncr-2, ncs-7, nep-10, nep-13, nep-18, nep-19, nep-20, nep-23, nep-25, nep-3, nep-5, nep-6, nep-7, nep-8, nep-9, nhr-167, nhr-266, nkb-2, nlp-4, nphp-1, nspa-5, nspa-8, nspd-1, nspd-10,
nspd-2, nspd-3, nspd-4, nspd-5, nspd-6, nspd-7, nspd-9, nspf-1, nspf-2, nspf-3, nsph-1.1, nsph-2, nsph-3.2, nsph-4.1, nsph-4.2, nssp-43, nssp-50, nssp-71, nssp-75, nssp-77, nssp-86, nte-2, oac-19, oac-23, oac-50,
oac-8, oac-9, osp-1, osta-1, pacl-1, paf-1, paml-1, paml-2, pbo-6, pck-3, peel-1, pei-1, pei-2, pfk-1.2, phf-32, phyh-1, pitr-5, pkd-2, pph-7, pqn-84, ptp-5.1, ptp-5.2, pugs-10, pugs-11, R01E6.5,
R01H2.2, R01H2.4, R02D5.10, R02D5.7, R02F2.5, R03H10.4, R03H10.5, R04A9.1, R04B5.1, R04B5.11, R05D3.5, R05D7.2, R05G6.1, R05H10.1, R05H10.7, R06A10.5, R06B10.1, R06B10.2, R07C3.13, R07E5.15, R07E5.6, R07H5.9, R08A2.2, R08C7.5, R08C7.8,
R09E10.1, R09E10.6, R09E10.8, R09E10.9, R09H10.2, R102.1, R102.10, R102.3, R102.8, R105.1, R10D12.10, R10E4.3, R10E4.7, R10E9.2, R10F2.6, R11E3.1, R11G10.4, R11H6.7, R12B2.3, R13A1.1, R13A5.11, R13H9.6, R148.7, R155.3, R155.5,
R53.8, rab-3, rabr-2, rdy-2, rmd-3, rmd-4, rmd-6, rnh-1.1, rsef-1, sams-5, scl-15, scl-18, scl-23, scl-25, scl-7, scl-8, scl-9, scrm-5, scrm-6, scrm-7, scrm-8, sdz-3, selt-1.2, ser-7, sfxn-1.1,
sfxn-1.2, sfxn-1.3, sfxn-1.4, smz-1, smz-2, snb-5, snb-6, snb-7, snf-10, snf-2, snf-4, snf-5, snf-7, snf-8, snpc-1.3, snt-1, spc-2, spch-1, spch-2, spch-3, spe-10, spe-11, spe-15, spe-17, spe-21,
spe-40, spe-41, spe-42, spe-43, spe-45, spe-46, spe-47, spe-49, spe-51, spe-54, spe-57, spe-58, spe-6, spe-8, spe-9, spig-1, spig-16, spig-18, spsp-1, srbc-67, srlf-11, srlf-13, srlf-17, srlf-18, srlf-2,
srlf-26, srlf-30, srp-10, srsy-2, ssp-10, ssp-11, ssp-16, ssp-31, ssp-33, ssp-34, ssp-35, ssp-36, ssp-9, ssq-1, sss-1, sss-2, sst-20, sulp-6, syd-1, T01H3.5, T02B11.9, T02C12.4, T02D1.7, T02E1.6, T02E1.7,
T02E9.6, T02H6.3, T02H6.7, T02H6.9, T03F6.6, T03F6.8, T04A6.2, T04A6.3, T04A8.13, T04B2.7, T04B2.8, T04F3.3, T04G9.6, T05A7.6, T05A8.7, T05C12.1, T05C12.9, T05D4.5, T05F1.5, T05F1.8, T05G5.4, T06C10.3, T06D8.2, T06E4.5, T06G6.4,
T07E3.2, T08B2.12, T08B2.15, T08B6.4, T08B6.9, T08D10.4, T08G11.2, T08G11.3, T08G3.4, T08G3.7, T08H10.3, T09A12.1, T09B4.3, T09B4.6, T09F5.10, T10B10.9, T10B5.2, T10D4.15, T10D4.7, T10E9.4, T10E9.6, T11F8.4, T11G6.7, T12A2.5, T12A7.10,
T13F2.9, T13F3.8, T14G10.8, T14G12.11, T15B12.2, T15H9.5, T16A1.2, T16A9.5, T16D1.1, T16G1.13, T16G12.10, T16G12.7, T19D12.5, T20B6.2, T20F5.5, T20F5.8, T21C12.4, T21C12.8, T21E12.5, T21E3.2, T21G5.1, T22A3.6, T22B3.3, T22C1.12, T22C1.8,
T22C1.9, T22D1.8, T22G5.1, T23B3.5, T23B7.2, T23E1.3, T23F11.2, T23F6.3, T23G11.1, T24D8.6, T25B9.4, T25B9.5, T25B9.6, T25E12.16, T26A8.3, T26E3.6, T26H10.2, T27A3.5, T27A8.7, T27C10.8, T27E7.1, T27F6.1, T28B8.4, T28C6.5, T28F12.1,
T28F2.1, T28F4.3, T28H11.7, tag-164, tag-191, tag-314, tag-329, tag-344, tba-6, tbc-16, tbx-34, trf-2, try-11, try-13, try-16, try-6, try-8, try-9, tsp-18, tsp-19, ttbk-2.1, ttbk-2.2, ttbk-3, ttbk-4, ttbk-5,
ttbk-8.1, ttbk-8.2, ttr-10, ttr-56, ttr-58, ttr-9, tub-1, twk-37, twk-6, txt-1, txt-17, tyr-5, ubc-24, ubxn-5, uggt-2, ugt-43, unc-55, unc-8, W01B6.11, W01B6.4, W01B6.5, W01B6.6, W01B6.8, W01D2.3, W02A2.4,
W02A2.8, W02B12.12, W02B12.16, W02B3.7, W02D7.12, W03A5.1, W03B1.9, W03C9.8, W03D8.1, W03D8.10, W03D8.2, W03D8.3, W03D8.5, W03D8.8, W03D8.9, W03F11.4, W03F8.2, W03G1.2, W03G9.5, W04E12.3, W04E12.4, W05B2.3, W06D4.3, W07G1.1, W07G1.7,
W08D2.9, W08E3.4, W08F4.7, W09C3.2, W09C3.3, W09C3.7, W09C3.8, W09D6.4, W09G12.6, W09G12.7, wht-3, wht-4, wht-5, wht-6, wht-8, xtr-2, Y102E9.6, Y105C5B.11, Y105C5B.17, Y105C5B.18, Y105E8A.27, Y106G6A.4, Y106G6D.3, Y106G6E.3, Y106G6G.1,
Y106G6G.4, Y106G6H.13, Y110A2AL.6, Y110A2AL.7, Y113G7C.1, Y116A8A.4, Y116A8A.6, Y116A8C.23, Y116A8C.24, Y116A8C.33, Y116A8C.38, Y116A8C.44, Y116F11B.7, Y119C1B.1, Y11D7A.16, Y17D7C.4, Y17G7B.19, Y17G7B.23, Y18D10A.2, Y18D10A.21, Y18H1A.11, Y18H1A.15, Y18H1A.8, Y1A5A.1, Y22D7AR.12,
Y22D7AR.2, Y23H5B.12, Y24D9B.1, Y25C1A.2, Y26G10.3, Y26G10.6, Y27F2A.6, Y32G9A.3, Y37D8A.5, Y37D8A.8, Y37E11AL.2, Y37E11B.10, Y37E3.19, Y37F4.1, Y37F4.3, Y37F4.5, Y38E10A.17, Y38E10A.2, Y38F1A.1, Y38F1A.7, Y38H8A.2, Y38H8A.4, Y39A1A.2, Y39A1A.27, Y39B6A.18,
Y39B6A.25, Y39B6A.30, Y39B6A.31, Y39B6A.9, Y39E4A.1, Y39E4B.11, Y39F10A.3, Y39F10C.1, Y39G10AR.15, Y39G10AR.16, Y39G8C.2, Y40B10A.4, Y40H4A.2, Y41C4A.1, Y41C4A.7, Y41E3.18, Y41E3.19, Y42H9AR.2, Y42H9AR.5, Y43C5A.4, Y43C5B.2, Y43C5B.3, Y43F8A.2, Y43F8B.19, Y43F8C.15,
Y43F8C.5, Y43F8C.9, Y45F10B.2, Y45F10B.3, Y45F10B.8, Y45F10C.1, Y45F10D.16, Y45F3A.1, Y46G5A.14, Y46G5A.22, Y47D3A.13, Y47D3A.5, Y47D7A.11, Y47D7A.2, Y47D9A.5, Y47G6A.13, Y47G6A.26, Y47G6A.3, Y47H9B.2, Y48B6A.5, Y48G1C.5, Y48G8AR.2, Y48G8AR.3, Y48G9A.6, Y49E10.10,
Y49F6B.13, Y49F6B.6, Y49F6B.8, Y4C6A.1, Y4C6B.3, Y50E8A.10, Y50E8A.12, Y50E8A.14, Y50E8A.2, Y50E8A.6, Y51A2B.4, Y51A2B.5, Y51A2D.1, Y51A2D.8, Y51B9A.5, Y51B9A.7, Y51H4A.13, Y51H4A.935, Y51H7C.8, Y51H7C.9, Y52D5A.2, Y53C10A.10, Y53C10A.15, Y53C12A.7, Y53C12A.8,
Y53F4A.2, Y53F4B.11, Y53F4B.19, Y53F4B.36, Y53H1C.3, Y54E2A.5, Y54E2A.7, Y54E2A.9, Y54E5A.2, Y54F10BM.3, Y54G2A.13, Y54G2A.15, Y54G2A.24, Y54G2A.49, Y54G2A.57, Y55B1AR.4, Y57A10B.7, Y57G11A.2, Y57G11B.3, Y57G11C.1132, Y57G11C.14, Y57G11C.23, Y57G11C.48, Y57G11C.5, Y57G11C.52,
Y57G7A.3, Y57G7A.5, Y57G7A.6, Y59E9AL.8, Y59H11AM.4, Y62E10A.3, Y62F5A.10, Y62H9A.13, Y62H9A.8, Y64G10A.2, Y65B4A.9, Y66A7A.4, Y66D12A.11, Y66D12A.3, Y67A10A.11, Y67A10A.3, Y67A6A.1, Y69A2AR.14, Y69A2AR.19, Y69A2AR.23, Y69A2AR.8, Y69E1A.1, Y69E1A.3, Y69E1A.8, Y69F12A.1,
Y6B3B.3, Y6E2A.10, Y6G8.14, Y6G8.16, Y71A12B.23, Y71F9AL.2, Y71F9B.15, Y71G12A.4, Y71G12B.17, Y71G12B.22, Y71G12B.27, Y71G12B.3, Y71G12B.30, Y71G12B.5, Y73B6A.1, Y73B6A.2, Y73F8A.10, Y73F8A.12, Y73F8A.14, Y73F8A.15, Y73F8A.20, Y74C10AR.2, Y75B7B.1, Y75B7B.2, Y7A5A.11,
Y7A5A.3, Y7A5A.9, Y80D3A.8, Y81G3A.1, Y81G3A.6, Y82E9BL.12, Y82E9BR.7, Y87G2A.20, Y95B8A.4, Y97E10AR.8, ZC155.2, ZC178.2, ZC190.7, ZC190.8, ZC204.17, ZC204.6, ZC21.8, ZC250.5, ZC262.4, ZC317.6, ZC328.5, ZC376.8, ZC395.4, ZC404.2, ZC412.10,
ZC412.5, ZC477.10, ZC477.2, ZC477.7, ZC513.3, ZC581.10, ZC581.2, ZC581.7, ZK1010.5, ZK105.3, ZK1053.2, ZK1053.6, ZK1098.12, ZK1098.6, ZK1098.9, ZK1128.3, ZK1225.4, ZK1248.20, ZK1248.5, ZK1251.3, ZK1251.5, ZK1290.1, ZK1290.11, ZK1290.7, ZK1307.3,
ZK1307.4, ZK177.2, ZK353.3, ZK353.4, ZK354.2, ZK354.6, ZK354.8, ZK354.9, ZK39.10, ZK418.2, ZK484.6, ZK484.7, ZK507.1, ZK507.3, ZK512.8, ZK546.3, ZK546.4, ZK546.7, ZK596.2, ZK616.1, ZK616.61, ZK616.8, ZK622.1, ZK637.12, ZK637.15,
ZK666.14, ZK666.2, ZK666.8, ZK673.6, ZK686.5, ZK688.10, ZK688.12, ZK783.3, ZK783.6, ZK795.2, ZK795.6, ZK809.1, ZK809.9, ZK829.1, ZK84.2, ZK84.5, ZK849.1, ZK849.6, ZK856.18, ZK858.2, ZK858.8, ZK892.3, ZK892.4, ZK892.5, ZK930.4,
ZK930.6, ZK930.7, ZK938.1, ZK945.6, ZK945.7, ZK945.8, ZK970.8, ZK973.4, ZK994.1, ztf-31
